# be ring1

Organism: Homo sapiens
Source: Enrichr library Enrichr Users Contributed Lists 2020
Set type: gene lists contributed by users
Resource: https://maayanlab.cloud/Enrichr

Up-regulated or higher (832):
ABAT, ABCC3, ABCC6, ABCG4, ABHD2, ABHD4, ABHD5, ABL1, ACVR1, ADAM10, ADAM19, ADAMTS17, ADAMTS4, ADAMTSL5, ADIPOR1, ADPGK, ADRA2A, AGK, AGPAT3, AGRN, AGT, AHDC1, AIFM2, AKIRIN1, ALDH4A1,
ALK, ALS2, AMMECR1, AMOT, ANGEL1, ANGPTL4, ANKRD40, ANKRD52, ANKRD9, ANLN, ANP32E, AOC3, AP1S3, AP5B1, APH1B, APOBEC3B, APOBEC3D, APOBEC3F, APOBEC3G, APOBEC3H, AQP1, AQP11, AQP3, ARC, ARF3,
ARG2, ARHGAP24, ARHGAP8, ARHGEF16, ARHGEF40, ARID3A, ARID3B, ARID5B, ARK2C, ARL6IP6, ASF1B, ATAD2, ATF7, ATM, ATOH8, ATP6V1B2, ATXN7L1, AURKB, B3GALT2, B3GNT8, B4GALT5, BAIAP2, BASP1, BCAR1, BCL2L13,
BCL2L2, BCL3, BCL9L, BLCAP, BORA, BRD9, BRWD3, BTG2, BTG3, CA12, CA4, CABLES2, CABP7, CACNA2D3, CACNG4, CACNG6, CADM3, CAPN5, CARM1, CASP2, CASP6, CBX1, CCDC106, CCDC126, CCL18,
CCL2, CCL24, CCL3, CCL3L1, CCL3L3, CCL5, CCNA2, CCNE2, CCNJL, CD40, CD82, CDAN1, CDC25A, CDC37L1, CDCA8, CDH11, CDK1, CDK5R1, CDKN2A, CELSR1, CELSR2, CENPA, CENPI, CENPL, CENPO,
CEP152, CEP170B, CEP295, CEP78, CERCAM, CERK, CFP, CGN, CHAC1, CHAF1A, CHEK1, CHRM1, CHST15, CHST2, CIB2, CIDEC, CILP2, CKAP2L, CLCN3, CLDN4, CLSTN2, CMKLR1, CMPK1, CMTM3, CMTM6,
CNEP1R1, CNN1, CNOT12, CNTNAP5, CNTRL, COL1A1, COL27A1, COL5A1, COL7A1, COL8A2, COL9A3, COLEC12, COLGALT1, COMMD1, COQ10B, COX7C, CPAP, CPNE2, CPNE5, CPPED1, CPT2, CRABP2, CREB5, CRELD2, CREM,
CRIP1, CTNNBIP1, CTSH, CTSL, CTSV, CUX1, CX3CL1, CXCL1, CXCL12, CXCL2, CXCL3, CYB5R2, CYP1B1, DAZAP1, DBT, DCAF8, DCBLD2, DCX, DDIAS, DEPDC1, DERL1, DERL2, DGKG, DHCR7, DHRS11,
DHX32, DKK3, DLGAP3, DNA2, DNAH11, DNAJB6, DNAJC22, DNAJC8, DOK3, DOLK, DPY19L4, DUOXA1, DUSP8, E2F2, EAF1, ECE1, EDEM1, EFNB1, EFNB3, EFR3A, EHD2, EHD3, EIF2AK3, EIF4E2, ELF4,
ELP4, EMC1, EMID1, ENPP4, EPAS1, EPB41L4B, ERAP1, ERCC6, ERCC6L, ERI1, ERI2, ESCO2, ESPL1, ETS1, ETV3, EXO1, FAHD2A, FAHD2B, FAM124A, FAM199X, FAM222A, FAM222B, FAM53C, FANCA, FANCB,
FANCD2, FBXL12, FBXO10, FBXO28, FCHO2, FDXR, FEZF2, FGF19, FGFR1OP2, FGFR2, FGFR3, FICD, FIGNL2, FMNL1, FNDC5, FOXF1, FOXO6, FURIN, FYCO1, FZD6, FZD9, GABARAPL1, GABARAPL3, GABPB1, GADD45A,
GAK, GALNT10, GALNT16, GALNT18, GBA2, GDF3, GEM, GEN1, GFRA3, GHRL, GINS2, GLCE, GLI2, GNB5, GNE, GPC1, GPR137B, GPR137C, GPR63, GPR88, GPSM1, GREM1, GRID1, GRIK3, GRM4,
GSR, GTPBP1, GXYLT2, HAT1, HAUS8, HBS1L, HCN4, HDAC8, HECTD2, HELZ2, HES6, HGF, HIC2, HIF1AN, HIPK2, HLX, HMOX1, HOMER2, HOXD1, HP1BP3, HPCA, HR, HS6ST1, HSPA2, HSPG2,
ICAM1, IER5, IER5L, IFT25, IGDCC3, IGF2, IGFBP3, IGFBP4, IGLON5, IGSF3, IL10RA, IL15, IL17RA, IL22RA1, IL2RB, IL3RA, IMPDH1, INAFM2, INPP5F, INSIG1, INSM1, IP6K3, IQSEC1, IRF1, IRX4,
ITGA5, ITGA9, ITGB5, ITPKA, ITPR1, ITPRIPL2, JDP2, JOSD1, JPX, KANK2, KANK4, KCNH6, KCNK5, KCTD11, KCTD9, KDELR3, KIAA1191, KIAA2012, KIF11, KIF16B, KIF18A, KIF19, KLC2, KLF6, KLHL36,
KLK1, KMT2B, KNTC1, KREMEN1, KREMEN2, LAMP5, LATS2, LBH, LCOR, LDB2, LETM1, LFNG, LHFPL2, LHX2, LIMK1, LIN52, LINGO1, LIPE, LIPT2, LITAF, LMBR1L, LMNA, LOXL4, LPCAT3, LRFN1,
LRG1, LRRC4B, LRRC8A, LRRN2, LSS, LYNX1, LYNX1-SLURP2, M6PR, MAD2L1, MAFG, MAML1, MANEA, MAP1A, MAP2K4, MAP3K11, MAP4, MAPK1, MAPK1IP1L, MAPRE3, MAST4, MASTL, MBD6, MCM5, MCM6, MEGF6,
METRNL, MFAP4, MFSD2A, MIEF2, MIER2, MINPP1, MIS18A, MLEC, MMP15, MMS22L, MOB1A, MOB3C, MON1B, MPP2, MPV17L2, MRGBP, MROH3P, MSX1, MT1X, MT2A, MTHFD2, MTMR1, MTMR10, MTRNR2L1, MTRNR2L10,
MTRNR2L11, MTRNR2L13, MTRNR2L2, MTRNR2L3, MTRNR2L4, MTRNR2L5, MTRNR2L7, MTURN, MYB, MYBL2, MYO19, MYOD1, NAGK, NAT1, NAT2, NCAPD3, NCAPH, NCKAP5L, NDEL1, NEK2, NEK6, NFASC, NFE2L3, NFKBIB, NFKBIZ,
NHLRC4, NHSL3, NKIRAS1, NKX3-1, NLRX1, NMT2, NOD2, NOL4L, NOP9, NOS1AP, NOVA2, NPAS2, NPTX2, NQO1, NRARP, NRIP3, NSG1, NT5E, NUP43, NXNL2, NXPH1, OGFRL1, OLFML2A, OR2B6, OR4F15,
ORC1, ORC6, OSGIN1, OTOG, P2RX4, P2RY6, PAIP2, PAQR9, PARPBP, PAXIP1, PBXIP1, PCNA, PCYOX1L, PDE4A, PDGFRB, PEA15, PEAR1, PEX11B, PHLPP2, PI4KB, PILRB, PIP5K1C, PKDCC, PKMYT1, PLA2G15,
PLAU, PLCD1, PLCH2, PLEC, PLEKHA1, PLEKHB2, PLEKHF2, PLEKHG5, PLIN5, PLK3, PLK4, PLLP, PLXNA2, PLXND1, POLQ, POLR3G, POMK, POU4F1, POU6F1, PPARA, PPFIBP2, PPIF, PPM1K, PPP1R3C, PRDM8,
PRIM2, PRKAR1B, PRKCD, PRODH, PRR11, PRR5, PRRG1, PRRT1, PRTN3, PSKH1, PTPN3, PTPRS, R3HCC1L, RAB11FIP1, RAB11FIP5, RAB15, RAB22A, RAB3B, RAB42, RAB4B, RAD51AP1, RAD54L, RAD9A, RALGPS1, RAP2C,
RAPGEF3, RARRES2, RASD2, RASL12, RAVER1, RBL1, RBM20, RBM38, RBPMS2, RECQL4, REEP4, RELT, RET, REXO1, RFK, RFWD3, RGS16, RGS3, RHOB, RIT1, RNF11, RNF149, RNF39, RNF40, RNFT1,
ROBO1, RPS6KA6, RRAD, RSPO3, RSRP1, RUFY2, RXRA, RYK, S100A10, S1PR3, SACK1D, SAMD14, SBNO2, SCARA3, SCRT2, SCYL2, SCYL3, SDC4, SDE2, SDHD, SEC14L2, SEC23A, SEC24A, SEMA5B, SESN2,
SETDB1, SEZ6, SFRP1, SFXN5, SH3BP4, SH3GL1, SH3PXD2B, SH3TC1, SHCBP1, SHPK, SIAH1, SIMC1, SKA1, SKA2, SLC12A4, SLC16A3, SLC17A9, SLC18A3, SLC1A7, SLC25A22, SLC25A44, SLC26A9, SLC2A13, SLC30A2, SLC30A3,
SLC31A2, SLC32A1, SLC35A4, SLC35D1, SLC35F5, SLC36A1, SLC41A1, SLC45A3, SLC48A1, SLC67A2, SLC6A12, SLC7A5, SLC9A1, SLC9D1, SLCO2B1, SLCO5A1, SNED1, SNX11, SNX21, SOBP, SOCS1, SOX8, SPACA5, SPACA5B, SPATA13,
SPATA21, SPATS2, SPC24, SPHK2, SPMIP8, SRPX, SS18, SSR1, SSTR2, STAC2, STARD10, STARD4, STARD5, STEAP3, STIL, STK3, STK33, STK40, SUSD2, SYBU, SYDE1, SYNE3, SYNGR3, SYT4, TACC1,
TAF8, TAOK2, TAPBP, TAS1R3, TBC1D10A, TBC1D20, TBC1D2B, TCF15, TCF7, TCF7L1, TERF1, TESC, TESK2, TFEB, TGFB1I1, TGM2, THUMPD1, TICRR, TK1, TLE3, TLR2, TLR7, TMBIM1, TMC6, TMED7,
TMED7-TICAM2, TMEM106A, TMEM138, TMEM151B, TMEM158, TMEM184B, TMEM86A, TMSB15A, TMTC1, TNF, TNFAIP1, TNFRSF10A, TNFRSF10B, TNFRSF10C, TNFRSF10D, TNFRSF12A, TNN, TNNT2, TNRC6C, TNS1, TNS2, TOP1, TOP3B, TOX2, TP53I11,
TP53INP2, TPBGL, TPPP3, TPRG1L, TPST1, TPX2, TRAM2, TRIM63, TRMT2B, TSC22D2, TSPAN14, TTK, TTLL11, TTLL5, TUBA4A, TUSC2, TVP23B, TVP23C, TVP23C-CDRT4, UBD, UBE2E3, UBE2Q2, UBE2S, UBXN11, ULBP1,
ULBP2, ULBP3, UNC119, UNG, UPF2, USB1, USP12, USP21, USP30, USP31, UTP14A, UTP14C, UXS1, VAMP3, VANGL1, VANGL2, VASN, VGLL4, VMA21, VOPP1, VPS25, VSTM2L, VTI1A, WFDC2, WIPI2,
WLS, WNT10A, WT1, XYLT2, YRDC, YTHDF1, ZAR1, ZBTB21, ZBTB4, ZBTB43, ZBTB46, ZBTB47, ZBTB5, ZC3H12A, ZCCHC24, ZDHHC13, ZDHHC18, ZEB2, ZGRF1, ZNF267, ZNF281, ZNF367, ZNF385A, ZNF469, ZNF503,
ZNF607, ZNF672, ZNF687, ZNF729, ZNF880, ZNFX1, ZSWIM3
